Organism: Homo sapiens
Source: ChEA3 tissue library, all tissues
Content: genes co-expressed with the factor in samples of this tissue

Co-expressed genes (300):
NSRP1, SYNC, TCP1, SPATA13, HMGCR, DPP10, DBF4, SENP8, ZNF441, RHOT1P3, GNAQ, PCNPP3, RP11-51L5.7, UACA, DLGAP5, TRIM13, USP45, RP1-179P9.3, RP11-758N13.3, DICER1, HACD2, SEC61A2, ZNF507, PCDHGC4, RP13-210D15.8,
PUM3, RP11-420K14.6, HNRNPA1P27, HNRNPA1P53, PSIP1, CCDC83, ZNF146, PROZ, PTPN2P1, OSBPL1A, ZNF587, SBDS, CENPBD1P, RP11-51L5.5, RP11-420K14.3, RP11-571M6.15, NFU1, NSUN6, RP11-74E24.2, PKDREJ, EIF4BP3, AP1G1, TIMM10B, CCDC150, RPL5P15,
TSC1, MAPKAPK5, ETV3, LCTL, ASAH2B, MAF, SFXN5, CTD-2319I12.10, RP11-405A12.1, RSF1, SLC2A3P1, UQCC4, IFT25, PRELID3A, RPL5P20, FAM197Y7, SUPV3L1, GABBR2, ZIC2, GIGYF2, RP11-76H14.2, HNRNPCP3, CTTNBP2NL, RPL7P18, RBBP4,
SKA2P1, WASHC2FP, SLC18A1, DYRK1A, RP11-69M1.3, GUF1, RP11-83J16.3, UBE2H, PEG3, RPS10P14, EFCAB14, TOMM20, DPH2, DHX40, BAZ2A, HNRNPA1P64, CALM2P3, BAZ1B, ADGRF3, RP11-3D23.1, TEX35, FUT2BP, CHRAC1, ZNF518A, HMGB1P37,
RP11-173A6.2, TCP1P1, DNAJC16, LSM12P1, PRRC2C, RHEBL1, ASAH2, TMEM9B, UBXN4, PKNOX1, TMEM60, RHOT1, UTP4, NPM1P30, DXO, GJD4, MRPS36P1, FAM197Y3, RPL21P42, RP11-419L20.2, NHSL1, GPATCH11, ARID1A, ARHGAP31, USP35,
ZFHX2, BAG5, LIN54, C10orf88, EEF1A1P2, SFT2D1, LRCH2, NUP210L, IFT81, ZNF785, BDP1, VDAC3, MYCBP2, APC, GPHN, UPF2, UBE2R2, ETF1, EEF1AKMT1, KIF21A, RP11-75L1.2, C8orf74, WASHC2A, FAM106A, HNRNPA1P59,
RND2, TMTC3, EIF4BP6, PALLD, RAPH1, C17orf107, TRNT1, WDR33, CELF2, SRP9P1, MYH10, UBN2, RP11-434D2.9, SIK2, TRAPPC2, HEATR3, ARMCX3, RP1-283E3.4, ARL17A, SPRYD7, FNDC3A, UBE2N, FAM133B, RP11-927P21.5, CDH6,
WDR20, HOOK3, SH3YL1, IGSF3, RLIMP2, EIF5B, RBM25, BCAT1, HNRNPDL, HEBP2, RPS27AP1, MAP1B, AL138479.3, ENAH, GALNTL5, MED7, REEP3, MBL1P, DLG3, ALDH6A1, ENTREP3, VHL, DRC2, RAD51C, CCDC148,
KIAA0232, PCDH15, PPP1R12A, POGZ, GCNT4, ARID1B, SKP1, CEP57L1, GMPS, ERGIC2, SLC4A1APP1, ZNF609, MAGEF1, KIFBP, GLIS3, FARP2, KCNRG, POP4, AKR1B15, PIKFYVE, GOLGA2P11, KMT2A, TAOK1, RP11-555K12.1, RIF1,
RBBP6, YIPF5, PTPN2, RP1-274L7.4, CHRM5, LECT2, DCP1A, QSER1, LRP6, ARL10, TCAF1, SDCCAG8, AKAP9, PUM1, PTCHD3P1, RPL23AP35, GPR161, RNF14, RPAP2, ZFR, ATMIN, ARID2, FAM222B, ZNF814, NBEA,
RPL7P13, PCM1, FOXN3, CDR2, FKBP3, TPR, LCN12, KIAA1328, PCDHGA1, GAPVD1, AC026271.5, NSRP1P1, TMEM43, ADAMTSL3, RANBP2, MAP3K1, SCAF11, PHIP, DDI2, ODAPH, MTMR9, RP11-129B9.1, WDR36, ZNF594, TTC19,
NECTIN3, NOP58, SRGAP2, MIPOL1, KCNJ2, PPID, ATRX, RP11-110J1.2, SESN3, PPIG, AC131263.1, ZNF680, WTAP, C6orf163, EP400, BOD1L1, HPF1, SYNE2, YLPM1, CFAP69, NKTR, ELAPOR2, INTU, TPH2, RNASEH2A

Transcription factor: BPTF (bromodomain PHD finger transcription factor)
